Organism: Nakaseomyces glabratus CBS 138
Source: Candida Genome Database phenotype annotations

Genes whose perturbation gives this phenotype (1):
- FLR1 (MFS transporter): null, haploid, classical genetics PMID:29600281

Phenotype: oxidative stress resistance: decreased (1,1'-azobis(N,N-dimethylformamide))
Parent terms: is a oxidative stress resistance: decreased
